# viral budding from plasma membrane

Organism: Canis lupus familiaris
Source: Gene Ontology annotations
Aspect: biological process
Evidence codes: IEA electronic annotation

A viral budding that starts with formation of a curvature in the host plasma membrane around which the virion particle assembles.

Genes annotated directly: involved in, IEA (8):
CHMP4C CHMP4A CHMP2B CHMP3 VPS4A CHMP1A CHMP2A CHMP7

Identifier: GO:0046761
Synonyms: plasma membrane viral budding; virus budding from plasma membrane; virus budding from plasma membrane by viral capsid envelopment
Parent terms: is a non-lytic viral release; is a viral budding
